white pupil
Mus musculus, Mouse Genome Informatics, Mammalian Phenotype annotations of single-gene genotypes

reflective white mass within the eye that gives the appearance of white pupil

Identifier: MP:0006242
Synonyms: leucokoria; leukokoria
Parent terms: is a abnormal pupil morphology

Genes whose perturbation gives this phenotype (1):
- Cfh (complement component factor h): Cfh<tm1.1Song>/Cfh<tm1.1Song> PMID:28057640
